# PMC11360101__F7

Organism: Homo sapiens
Source: Harmonizome dataset PFOCR Pathway Figure Associations 2024
Set type: pathway
Association: protein-pathway associations extracted from figures in published literature
Measurement: association by literature curation

Cytoscape shows the interactions between 9 major components of CSAEs and 4 known kidney injury pathways (Pathway Figure Optical Character Recognition, )

Genes (20):
CDC42 DAO FADD MTOR OMD ORAI1 PLN RAC1 RHOA RIPK1 RIPK3 ROCK1 RYR2 STIM1 STIM2 TLR3 TLR4 TRADD TRAF2 TRPC3

Study: PMC11360101
Link: https://pfocr.wikipathways.org/figures/PMC11360101__F7.html
